# Lymphoma

Organism: Homo sapiens
Source: Harmonizome dataset CTD Gene-Disease Associations
Set type: disease
Association: gene-disease associations by manual literature curation
Measurement: association by literature curation

A malignant (clonal) proliferation of B- lymphocytes or T- lymphocytes which involves the lymph nodes, bone marrow and/or extranodal sites. This category includes Non-Hodgkin lymphomas and Hodgkin lymphomas.. A cancer that affects lymphocytes that reside in the lymphatic system and in blood-forming organs.|A general term for various neoplastic diseases of the lymphoid tissue.|Any of a group of malignant tumors of lymphoid tissue that differ from HODGKIN DISEASE, being more heterogeneous with respect to malignant cell lineage, clinical course, prognosis, and therapy. The only common feature among these tumors is the absence of giant REED-STERNBERG CELLS, a characteristic of Hodgkin's disease. (Experimental Factor Ontology, EFO_0000574)

Genes (1131):
NOTCH1, KRAS, TWF1, TP53, IKZF1, RAC2, MTHFR, PTGER4, EPHX1, OGG1, CDKN2B, NRAS, PON1, MLH1, PTEN, CDKN2A, BCL11B, MTR, CASP3, BCL2, ABCB1, BAX, CASP8, CDKN1A, ABCC1,
MYC, BCL2L1, PARP1, AKT1, JUN, H2AX, TOP2A, TNF, FASLG, ERBB2, GSTM1, CCND1, SOD2, GSTP1, FOS, FAS, MDM2, ABCC2, IL6, MGMT, RAD51, RELA, CASP9, RB1, IGFBP3,
TNFSF10, CAT, CDK2, CYP3A4, FOXO1, DNMT1, EGFR, INSIG1, GCLC, MKI67, S100A9, VEGFA, NFKB1, CSF2, CASP2, STAT1, DCN, IGF1R, CCNB1, S100A8, XIAP, TGFB1, HMOX1, CDK1, IL4,
ABCG2, BIRC2, PCNA, IFNG, CCND3, EGR1, EDNRB, GPX3, BIRC5, GADD45A, HSPA8, IL1B, F3, XRCC1, MAPK14, ABCC3, PPARG, CXCL8, GJA1, LGALS3, ESR1, TGFBR2, MCL1, CEBPB, MMP2,
NR1I2, DUSP10, GPX1, NOS2, TNFRSF10B, APAF1, EPO, THBS1, SERPINB2, SOCS1, XRCC6, HIF1A, GSK3B, TYMS, NFE2L2, CTNNB1, CYP1A2, HPRT1, CYP3A5, IER3, TIMP1, VCAN, IRS1, ERCC1, IL2,
DUSP4, CCL2, IGF1, VDR, CDKN1B, MAP2K1, SFN, NQO1, DDIT3, CCN2, TAGLN, CXCR4, ATF3, PIGA, BAD, COL1A1, LCN2, FDFT1, RRM2B, BTG2, SP1, MAPK1, ID2, PMAIP1, HRAS,
CYCS, COL1A2, BNIP3, CSF1, CASP1, STMN1, SLC7A5, FASN, TNFSF9, S100P, BBC3, MMP9, SPP1, MT1A, CCNG1, CCNE1, BIRC3, CFLAR, XRCC5, RRM2, CSF1R, ATF5, CCNA2, BECN1, GCLM,
CHEK2, BRCA1, CITED2, NRP1, UBE2C, NAMPT, MAOA, TFAP2A, PTGS2, VCAM1, SGK1, GDF15, PRC1, CYP1A1, ARHGDIB, MSH6, GFI1, XDH, CTSL, CTH, PRKDC, ATF4, GSR, RELB, TP53I3,
SPON1, DHFR, IRF1, LMNB1, CD44, SPARC, MMP3, RAMP1, CTSD, STAT3, KDM4B, DUSP1, MAPK3, IL1A, IFITM1, SORT1, CXCL12, ALB, CALR, DKK1, TH, HSPB1, CD59, CASP6, GJB1,
POR, CXCL10, CASP7, GPX2, LMCD1, MPO, MSH2, NFKBIA, ID3, ACTA2, BRCA2, BID, SOD1, MCM5, CRABP2, JAK2, SCD, EGF, BCL2L11, IL10, NR3C1, VLDLR, FANCC, TNC, TSPO,
TNFRSF1A, TXNRD1, MFGE8, AXL, ZFP36L1, FOXF2, ICAM1, SERPINE2, RUNX1, HDAC1, THY1, BTG1, MERTK, LYN, CD151, EIF4EBP1, UGT1A1, B2M, BSCL2, RRAS, PKP2, BDNF, CRYAB, MCM6, MMP13,
TLR4, TYROBP, HSPE1, PLAUR, CLU, CDKN1C, AKAP12, SERPINE1, CCL5, TAP1, FANCG, MTHFD2, MCM7, CHEK1, STAT5A, ACTB, LGALS8, CA12, RUNX3, FKBP5, TYMP, KLF2, ISG15, IRAG2, CD14,
SESN1, DDIT4, MKNK2, VWF, DOK4, DUSP2, KLF6, IGFBP5, PRNP, FBXO32, SORBS1, KAT2B, HSP90AA1, BCL6, ASS1, CDH1, ALDH2, MAP3K6, RPS27L, SRGN, EMP1, PRKCD, PDGFRB, MIR22HG, FYN,
PALLD, CAPN2, EIF4A2, IGFBP4, ERBB3, PLA2G4A, TNFAIP3, TNFSF11, LDHA, CDC25C, EZR, TIMP3, PTGS1, ACOX2, THBD, MT2A, SAT1, RARA, ANXA2, KDM1A, HOXA5, PHGDH, ADM, HADH, XRCC3,
IGFBP7, MTOR, TUBA4A, MDK, MARCKS, HSPA5, GADD45B, TLR2, KEAP1, SRC, CCAR1, TCF7, PIK3CD, PROCR, SRM, BUB1B, PIM1, TMC6, SFRP2, CALB1, G3BP1, KRT8, NGF, SLC2A1, BAG1,
TNFRSF10A, SLC22A5, COL5A3, GHR, PLK2, ACADVL, CD69, HSPA1B, CD81, BAK1, IL18, CKB, PDE4B, G6PD, GSN, NFYA, LIMCH1, H2BC5, KLF13, SOCS3, ORM1, HBB, AREG, MXD1, RFC3,
MAP2K3, CDC6, ALDOA, YPEL5, MGP, NAT1, SLPI, FGF2, ITPR1, TRAF3, MAP3K8, RCAN1, XAF1, AURKA, VASP, CEACAM1, EEF2, CXCL1, WRN, KCTD12, FHL1, EDN1, FZD5, TTK, MBP,
DNAJB1, INHBA, ATM, PTTG1, ODC1, C3, FGFR1, RAD54L, SLC67A1, NEK2, TK1, TCEAL1, IL15RA, CKM, LTBR, CD274, CDK4, ACSL3, BMP4, NID2, KCNK1, CGREF1, FOXO3, WT1, GSTA1,
PKIG, RNF144A, PIR, KPNA2, NFATC3, EGR2, PRDX2, SLC3A2, DBI, TJP1, GBP2, HDAC4, CDKN2D, GLRX, CD74, TKT, IFIT1, CST3, PLAU, PPARD, CD4, F2, CD27, NOS3, HBEGF,
MXI1, MPG, GSTA4, DHRS2, FCER1G, CCL8, ATP2B4, PRL, HSPH1, GSTA2, FADS1, MAP4K1, HERPUD1, CD5, ARHGAP10, RGS1, BASP1, H2BC21, CDA, GLUL, HSPD1, MT1X, SIRT1, ACTN1, DBN1,
COL4A2, IDE, TNFRSF11B, CD55, TMPO, CD68, ABCC5, TRIM2, CHI3L1, ARL6IP5, EP300, MAPK8, IL12B, KRT18, APEX1, BCL2A1, CD3E, RAG1, NBN, GSTM2, PRKCA, COL4A1, KIT, SOCS2, GATA3,
GSTT1, CD8A, PSMD12, TERT, NPPB, BUB3, RBP1, SLC30A1, LY6E, MCM4, TPD52L1, BCL2L2, TUBB2B, CD38, NPM1, LTF, GDI2, ANGPTL4, MMP1, PPIF, RACK1, TXNIP, TIA1, ITGB3, CD36,
KAT6B, FHIT, DNAJA1, PLAT, SULT1A1, TPI1, PPP1R15A, GRB10, ACKR3, ELF3, VOPP1, IL1RN, KLK6, RGL1, IL13RA1, NR2F1, RBBP4, MAGEA6, CDKN3, CCNG2, ME1, LUM, NINJ1, SLC16A3, ISG20,
IL32, JCHAIN, EIF4G3, TBC1D8, DIABLO, ENC1, XPC, COL5A2, POLB, ACTG2, POLA1, EOMES, SMAD2, STK4, PARP2, SATB1, CYP27B1, CSK, KLF4, CREM, HMGB2, PTPRC, SELENOP, CXCL2, SRI,
E2F1, ATF2, TNFRSF1B, MAPKAPK2, GEM, PSAP, LCK, C1QA, AVPR1A, TRIB3, CST7, ALDH1A1, CTSB, STAT6, COL5A1, IL23A, CA3, MVP, ZMAT3, HTRA1, LHX2, TRIM28, PMS2, REV3L, NOX4,
DNAJB9, HIPK2, KRT17, NFAT5, MCM2, DPYD, INPP1, LRIG1, EFEMP2, PDLIM3, UGT1A6, RELN, H1-2, ALAS2, COL11A1, KIF1B, TFPI, CAV1, SMAD4, PAX6, DCBLD2, HSPA1A, CBR1, RPL6, BCAT1,
ARHGDIA, CYP2E1, TIMP2, PF4, PHLDA3, PHLDA2, NFIB, F2R, ARHGEF2, PPP1R2, PRLR, H2BC4, TRIM63, ALAS1, AQP1, CASP4, RPS6KB1, FOSL1, CEACAM6, DAB2, BIK, SERPINB8, LYZ, ANK2, POLQ,
FAM107A, FHL2, CYP3A7, OAT, TPM1, BLVRB, SDC2, EZH2, INA, F12, CD3D, GPR137B, NEXN, HINT1, CP, NAT2, RILPL1, CCL25, SLC1A5, IL1R1, SORBS2, THRB, CARHSP1, DLL1, CCL3,
ARHGEF3, GABARAPL1, RORA, SDC1, GADD45G, LOX, CYP2B6, ABCC4, PPP3CA, NES, IRF7, ACTA1, SOS1, TANK, TRPV2, ATXN3, ZYX, GOLGA8A, AFF1, SLC29A1, CEBPA, NR4A1, CD28, EMB, IL4R,
SPTLC2, DHRS3, KITLG, CYLD, RPS6, CFD, CCL20, BMP7, ADA, ACP5, HAND2, CD52, LSR, PTBP1, CSE1L, PTPRG, PPM1A, TM7SF3, IFT20, FAM171A1, KDR, CYP1B1, FN1, NEDD9, UBC,
ABCA1, MYB, EIF2S2, MAP4, H4C3, PDCD5, DDX5, TCF3, PPP1CB, PELI1, RGS2, CD40, TUBB, EIF2A, TUBB3, NBL1, EPB41L2, RGCC, ADCY7, DFFB, STX3, NFE2L1, AHNAK2, GBP1, DES,
MMD, STIP1, ANXA4, PDIA4, WEE1, PRKCB, SMAD7, COTL1, TCF7L2, ESR2, SMAD3, APC, CENPF, RAN, ISLR, LAPTM4B, ELF2, RASA1, IFNB1, PMEPA1, EIF3A, SPHK1, FSCN1, TMT1A, SOX9,
PINK1, EIF4G2, TGFBR3, FCGR2A, GZMA, TUBA1A, AKT2, FANCI, NET1, SPRR1A, DDIT4L, CLDN7, RDX, ST3GAL1, ST3GAL5, APOB, ACAA2, GJB2, DNMT3B, RDM1, NKD2, CLPTM1, TEX261, SKP2, SLC20A1,
FOSL2, HSPA2, FSHR, ALOX12, TPP1, KIAA0930, MASP1, MAP2K2, PLA1A, CSNK2A2, EIF1, CYP11A1, IL1R2, KRT6A, UBL3, OSBPL10, MDC1, CCN1, SESN2, STAT5B, TOP2B, RPLP0, CDK5, STOM, DDB2,
AGR2, SLIT2, DLAT, SRXN1, DNMT3A, GRN, IL6ST, KLF10, AHR, MGST1, GLDC, DCK, EMP3, MDH2, RBPMS, BUB1, ECH1, MMP12, GUSB, PMP22, RBM17, CD2, LMO2, H2AC18, CYP19A1,
PDK1, MAP2K6, PTP4A1, COL3A1, MT3, CXCR6, PSMA5, GRPEL1, BSG, CELF2, ZNF365, ALDH3A1, JAK1, SLC5A5, DNAJB4, DPP4, TGFB2, CEL, CDH13, APLNR, BDH1, FST, GNRHR, ATP1B1, FABP3,
FANCD2, KMT2A, LAMC1, PTPRD, NDN, BLM, BGN, LAD1, RHOJ, SLCO4C1, AIF1L, TMEM47, YPEL3, HSP90B1, KRT19, FABP5, MYH7, SREBF1, LOXL2, NDRG1, ARHGEF6, SLC43A3, HLA-DPB1, RGS20, TBC1D1,
KRT80, TCEA2, DYSF, DDC, USP18, SLC27A1, IVNS1ABP, NUPR1, UNG, PCK1, SRSF2, IFIT2, SMC2, HSF1, RNF31, LRCH4, SMPD2, MPC2, CCDC86, FPR1, STMN2, ITGAE, SIPA1L2, HNRNPD, NUMB,
KIFAP3, EFNB3, CCND2, IGFBP2, CTSH, SOX17, RPS19, CYP24A1, S100A4, LAMB3, BTG3, MTUS1, TCF19, IDH3A, CXCL11, PIK3IP1, IGFBP1, ARHGAP24, HMGCS1, GSTM3, LIF, BHLHE40, PDXK, MT1G, PSMA1,
TAC1, LPL, FKBP1A, CDCA2, GUCY1B1, P2RX7, AHCY, FBLN1, CLDN3, TFF3, HNF1B, TP53BP1, EIF1AX, ERMP1, GPHN, PLEKHA2, UPK1A, KYNU, ITGB5, ERCC4, MT1E, SNAI2, SCARB1, LHB, ARG2,
NR1H3, SUV39H1, INPP4B, TCF21, SP100, FAF1, CEP57, CCT8, ZCCHC2, DEPTOR, RERG, NCOA3, ERCC2, MCAM, SULF2, DFFA, PSMA2, STAG1, HHEX, HNF1A, SIVA1, MSMO1, FABP4, UCP2, FDPS,
TSC2, BDKRB1, LPAR1, PSMB4, PLTP, CYP26B1, THRA, GSS, WFDC1, MYL7, SEPTIN4, PACSIN2, RHPN2, MPRIP, COL13A1, FMOD, SQSTM1, SFTPB, SLC39A8, MAP1LC3B, PHLDA1, INSR, AIFM1, MECP2, PTPN11,
GAMT, TFPI2, IL7R, NFIX, SLA, MR1, RASSF2, NELL2, RNF19B, RHOB, FARS2, TSC22D1, IFNAR2, CYB5A, ITGB2, CD47, SLC2A3, CD86, SLC16A1, NR2F2, CXCL14, S1PR1, FOXN3, CD3G, TNNI3,
NR1I3, MOCOS, GJC1, CD24, SEL1L, FAM20C, RGS17, PBX2, MN1, USP3, KLK3, GFAP, EPYC, SUPT4H1, ALOX15B, HMGCR, F2RL1, APOD, MAPK10, ALDH1A3, MUC1, LTB, AR, ABCB4, WIF1,
PTPRR, CLIP4, GMDS, EIF5A, DTX4, PSMB5, ATP7A, XPA, COL6A3, PFKP, IKBKG, AVP, BMP5, PLD3, PKIA, COL15A1, DRAM1, TENT5C, ROR1, EIF4EBP2, ZMYND8, FOXC1, RAF1, RTEL1, A4GALT,
OCEL1, IL15, REL, ADRB2, LEF1, RARB

Link: http://ctdbase.org/detail.go?type=disease&acc=MESH:D008223
